Otopetrin-like proton channels (OTOPL)
Drosophila melanogaster, FlyBase gene groups

Identifier: FBgg0001783
Parent terms: subgroup of Ion channels by conductance (ICC); subgroup of Chemoreceptors (CHEMOR)

Members (3):
- OtopLa (Otopetrin-like a)
- OtopLb (Otopetrin-like b)
- OtopLc (Otopetrin-like c)
